Organism: Homo sapiens
Source: Enrichr library BioPlex 2017
Set type: proteins that physically interact with the named protein or belong to its complex
Resource: http://bioplex.hms.harvard.edu/

Genes (21):
COPS7B, FBXL14, BTBD1, COPS2, COPS3, CUL3, UBE2M, DENR, KLHL10, DET1, SKP2, DDB2, RAB40AL, TSLIG3A, COPS8, APBB3, DCAF11, FBXO7, COPS5, RHOBTB1, COPS6

Gene set: COPS7A
